# mmu-miR-362-5p

Organism: Mus musculus
Source: Enrichr library TargetScan microRNA 2017
Set type: predicted targets of a microRNA
Resource: http://www.targetscan.org/

Genes (1752):
Poc1a Macrod2 Mrpl22 Srek1ip1 Ppp1r14c KRTAP5-6 Exoc8 Cetn1 Nfib Qpctl Prkch CCDC140 Pxn Rasgef1a Ppcdc Cdk19 Ythdf3 Elfn1 Prkg1 Nr2c1 Dis3 Qsox2 Styx Wac Kcnma1
Pdp1 Dhx8 Slc13a5 Fgfr1op2 Gda Slc52a3 Sub1 Panx3 Esf1 Fam169a Ogdhl Wnt10b Ssx2ip Vps41 Lats2 Cmklr1 Fam241b Rnf41 Zfyve1 Xk Ice2 Aak1 Prr11 Cflar Sox1
Cdc7 Zbtb40 Sh2d1b1 Tbk1 Prkab2 Zfp1 Slc41a2 Cers2 Lpgat1 Nipa1 Fam241a Trim44 Tmem115 Jph4 Hcfc1 Sys1 Sulf2 Mipol1 Mmp24 ISY1-RAB43 Slc38a2 Ttpa Lpin1 Fut1 Poc1b
Rnf24 Snx13 Calm1 Arnt Tmem232 Hsd3b1 Chl1 Klk4 Siah3 Cnpy4 Gja3 Naa38 Paqr5 Zfp618 Cdx1 Asxl2 Nrp1 Olig3 Parg Ubxn2b Kremen1 Vamp4 Thbs2 Plxna1 Opa3
Ltbp4 Itm2c Muc15 ARPC4-TTLL3 Fem1c Ndufaf2 Dusp5 Ablim1 Fgf1 Fam199x Sstr1 Smad9 Tslp Spock2 Aar2 Rfx4 Brwd3 Sec22a Trank1 Epha10 Dgki Spata6 Def6 Abcc1 Setd7
Ptp4a1 Nphp3 Zfp28 Cbl Tnk1 Pex5l Agbl4 Arhgef10l Ppp3r2 Serbp1 Prcd Lgi3 Gcnt4 Fnip2 Iqch Stk24 Rnf145 Rims4 Tmem47 Tbc1d15 Ezh1 Pcdha9 Dcc Lrch1 Slit3
Sh2d4b Scn7a Atxn7 Zfp14 Prss23 Rprd1a Cd93 Nsfl1c Frem1 Ipp Hnmt Ano2 C6ORF89 Hdac4 Zfp592 Tor1aip2 Mreg Ca5a Otx2 Ano3 Pan3 Gm14569 Inka2 Igsf3 Myh9
Tbc1d4 Git2 Kbtbd6 Col2a1 Lrrc20 Trmt13 Smpd4 Zfp704 Klc3 Bbs7 Tomm40 Map2 Trps1 Chtf8 Ntrk2 Neil2 Hs6st1 Asb8 Ube2ql1 SPATA8 Klhl12 Itgbl1 Aars2 ZNF226 Ccbe1
Cltc Trim9 Igf1 Esrrb Nsd2 Ednrb ZNF444 Rhpn2 Abat Cul3 Zfp579 Fut4 Dcx Rgl1 Sema3c Slc45a2 Cyp4b1 Fam217b Map6d1 Rbm27 Gfer Sh3glb1 Paip2b Zbtb22 Astn1
Srp9 Plcb2 Wnk1 Gsdmc Trim5 Gart Slc2a1 Dennd5b Arl5b Fam163a Cbfb Ldlrad4 Lrp11 Tc2n Tspan11 Wdr83 Fbn1 Fktn Olfml2a Adcy7 Plpp6 Pag1 Foxc1 Med19 Prkci
Phf14 Lsamp Hcfc2 Kirrel3 Shroom4 Fam117b Adcyap1 Smg1 Pla2g4c Lrrn2 Ext2 Lrrtm4 Sox6 Klhl5 Sptssb Lrit2 Mtap Scml1 Apool Adora1 Cep70 St8sia3 Mfn1 Golga3 ZNF398
Tsku Ptprb Tmem168 Tulp4 Tmub2 Trmt61a Rapgef6 Mageb2 Pkd2 Lactb Ppp1r12a Csmd3 Srsf2 C10ORF76 Fam163b Atl2 St6galnac3 Ehhadh Heyl Cdhr3 ZNF606 Rlim Bag2 Clic5 Shisal1
Utrn Riox2 Tmem169 Klhl21 Ms4a2 Rbsn Ldah Fgf12 Arf4 Tmem108 Myo3a Elf4 Insig1 Tusc3 Pcsk5 Vgll2 Psma4 Shc3 Galnt12 Il22ra1 Fbxl3 Plp1 Tmem151b Tmem33 Atp7a
Tent5a Pfkfb3 Ildr2 Pdilt Mon2 Gtf3c2 Tlcd5 Mybl1 KIAA0040 Zcchc10 Msrb3 P2ry13 Aagab PCDH11Y Colq Syt10 Pate4 Dmxl2 Ptpn3 Klhl25 Mplkip Kpna3 Hmg20a Nexmif Rag2
Dcun1d5 Grem1 Islr2 Tsen15 Eri2 Tia1 Pdha1 Cfap69 Csmd2 Map4 Kcnc1 Thsd4 Pdp2 STAG3L4 Dio2 Ror2 Grin2c Ogn Bcorl1 Trim36 Dmac1 Dnajc14 Pdlim2 Mlec Sec62
Xrra1 Eif4e3 C5ORF63 Strada Timd4 Hnf4g Ube2w Irag1 Dnaaf3 Cacna1c Atxn3 Blk Jade2 Lrrc15 Svop Ush1c Pgm2l1 Ermp1 Tmem213 Bhlhe40 Wdhd1 Dnajc16 Ephb3 ZNF362 Cnot11
Gpr137c Rps6kc1 Erc1 Gpr85 Ccr6 Spata2 C17ORF64 Plxna4 Nxph3 Ptprk Zfp629 Klf13 Suv39h1 Myzap Plxnb1 Kcnh2 Zdhhc16 Pds5b Ncmap Dusp16 Clic4 Fgd6 Cst9 Ubxn7 Adamts3
Slc12a8 Cd300e Bmp2 Spopl Vkorc1l1 Tmem138 Mapk6 Bcap29 Glis2 H6pd Aspa Mtor Vangl2 Dnah11 Hnrnpa0 Popdc1 Dnajc5 Nlgn2 Wdr4 Abl2 Qser1 Trim7 Timm9 Bfar Rreb1
Ptprd Crebzf Nr3c1 Espnl Cftr Setd6 Ppp1cb Hyal2 Cpn2 Miga1 Guca1b Atf7 Ado Foxa1 Btbd18 Rcbtb1 Gpr155 Lrrc58 Adcyap1r1 Aff4 Ube2z Dnajc6 Meis3 Med14 Gpn3
Dynlt3 Scai Sync Glce Grwd1 Naa16 Sez6l Enah Zc3h4 Arhgap31 Ap1ar Spry3 C6ORF120 Cntnap4 Sgip1 Pard3b Mcc Stau1 Fut9 Hpn Rab13 Rasgrf1 Eif3a Krt34 Lcorl
Sfrp5 Ly6e Sgms2 Ascc3 Sik2 Rbm20 Onecut2 Gldc Golga1 Steap2 Aff1 Rnls Noc3l Ophn1 Tnpo2 Tmem167 Fcmr Aldh3a2 Gpat4 Lrig2 Cask Ccser1 Mturn Pikfyve Endod1
Kctd11 Zxdb Itpr1 Yipf6 Ccdc40 Mbd1 Afm Tmem8b Ttpal Ank3 Fam171a1 Cntnap1 Scamp5 Fchsd2 Samd12 Zfand1 Frmd7 Mageb4 Stx3 Rabgef1 Slc5a7 Fnbp1 Stxbp5l Rin2 Stac2
Arid3b Tle4 Odad2 Nectin4 Frmd6 Evi5 Gdap1 Smad5 Ppm1b Ncoa4 Nyap2 Kazn Cpm Ankrd22 Ifit2 Ssh1 Rax Lpcat2 Rab4a Tmem237 Tmtc3 Ap1g1 Mmd C20ORF194 Aplf
Pcdha6 Entrep2 Gspt1 Prr29 C16ORF87 Mtx3 Tnfsf4 Wdfy1 Alx1 Mtmr3 Osm Krit1 Strn4 Pknox2 Ccdc170 Gmnc Dnajb1 Dspp Btbd3 Rab6a Cxadr Tmem60 ZNF275 SLC9C2 Heatr1
Il23r DAZ4 Cygb Rab39b Mecp2 Gypa Mtrr Nrn1 Ndufb4 Dmd Tyw5 Agk Igfn1 Adam22 Zfp322a Plekha8 C1ORF50 Ppp1r9a Fat3 Ift74 Gdf6 Arhgef12 Itgb2 Mmp16 Grip2
Acp2 Ube3c Htr2a Rad54l Acvr1 Suclg2 Gnl1 Rnf122 Ubox5 Cav1 Cdk14 Kcne1 Zc3hav1 Scml4 Ankrd50 Gper1 Rrp15 Utp15 Kitl Sertad2 Ak1 Ankrd49 Kcnv2 Marveld1 Ubn2
KRTAP4-12 Ptpn2 Camkk1 Hmbox1 Pld5 Gpm6b Lsmem1 Vstm4 Dicer1 Ldlr Faf2 Gask1b Crppa Tesk2 Rrm2b Fahd1 Pgap1 Pax8 Eif4b Rasl12 Dnajc30 Aasdhppt Ncoa3 Usp28 Rpusd2
Eps15 Gpr180 Pax9 Ppara Casq2 Irf2bpl Ltbp2 Gdf15 Pacsin1 Psd4 Adgrf1 St8sia4 Kras Cdk5r1 Rab2b Mtus2 Glis3 Plcl1 Ipcef1 Nhlh1 Prr18 Lhfpl3 Slc19a2 Dnajc11 Mxi1
Rbpj Nr5a1 Pcdha10 Dnaaf5 Ap4m1 Plekhb1 Inpp5e Efemp1 Sh3pxd2a Septin5 Gid8 Calu Fnip1 Mpo Ric3 Slc12a6 C22ORF46 Mypn Rpgrip1l Sh2d4a Pmp2 Nadk2 Cyp51 Mettl17 Adhfe1
Pwwp2a Gadd45a Ptger3 Lrrc75b Nin Rab10 Cnst Hoxd3 Klhdc10 Mblac2 Myt1 Hyou1 Slc17a7 Atp2b2 Snx29 Col5a2 Manea Myrip Pafah2 Mvb12b Cacna1e Bcl11a MFSD4B Zfp445 Clic1
Mex3a Clxn Kif24 Plpp5 Masp1 D5Ertd579e Ccr2 Prlhr ZNF572 Ccser2 Zc3h12c Lhfpl2 Pald1 Dnajb12 Fzd3 Unc80 Fkbp8 Araf Gpr26 Lrp4 Megf11 Tnrc6b Myo5a Pank3 Gatad2b
Riok3 Slc35g1 Unc93a Tacr1 C1galt1 Ugt2a1 Usp45 Colgalt1 Emid1 Pcp4l1 Cep85l Lgi2 Nsun4 Ppil6 Pde9a Htr1f Luc7l3 Map7 Emc10 Kcnq1 Ap5s1 Dsel Sema3e Srp54a Ube2r2
Cdkn2d Grin2a Krt80 Ect2l Fxr1 N4bp1 Rab43 Klhl15 Flrt2 C5ORF49 Tdrd1 Nup42 Slc26a1 Rimklb Dennd2b Tal1 Chst3 Pou4f1 Thrsp Slc18a2 Plg Agl Ppm1k Stard7 Marf1
CT83 Fsip1 Stxbp4 Dpt Senp1 Phip Pard3 Atxn1 Reep3 Cyb5rl Chrdl1 Col4a5 Ubr7 Agap3 Emcn Usp47 Stam2 Cyfip2 Cyb5b Nek6 Parva Mob3c Prr9 P2rx6 Gna13
Alpk3 Runx1t1 C16ORF52 Ssr1 Eif2s2 Acap2 Usf3 Ctcf Far1 Lims1 Bean1 Cxcl11 Sp1 Phf6 Abca3 Hdac6 Acvr1c Qki Yes1 Exph5 Mga St7l Irf5 Dvl3 Dlg5
Pimreg Pcdha2 Polr2m Pde1b Zg16 Adamts9 Mkrn1 Rrn3 Zim3 Myd88 Gpr65 Ncs1 Ciao3 Ece1 C5ORF24 Cd164 Dnajc27 Rprd2 Adamts13 Cybrd1 Iapp Spag6 Clip3 Pola2 DAZ3
Runx1 Ugt2a2 Nmt1 Atg2a Cnp Slc16a1 Kif11 Timp2 Unc5c Ubr1 Suds3 Gm13377 Rnd2 Mmut Pou2f1 Zhx1 Hpgd Zfp91 Msx2 Acp1 Kcnj14 Samsn1 Neu1 Fstl5 Cd96
Pla2g3 Tpm1 Myo9a Slc1a2 Ptdss2 Ccer1 Cpne8 Il1rn Creb1 Il22ra2 Acvr2a C7ORF57 Sh3rf2 Fam221a Asb1 Zcchc14 Eri1 Susd4 Stkld1 Rab33b Slc24a4 Trdn Zfp787 Zxda CHMP4A
Apobec2 Chsy1 Unc13b Gtpbp1 Exoc4 Borcs7 Osbp Arhgef38 Tapt1 Nkain4 Acadsb Ndc1 Pcdh11x Slc6a2 Vwa1 Ube4a Crlf1 L2hgdh Adgrb3 CYP2B6 Trappc6b Rad51 Nrxn3 Slc35f3 Gfm1
Trdmt1 Tspan3 Sorbs2 Kcnj6 Klhl28 Fbxo9 Nudt10 Ano1 Gab2 Mavs Shroom3 Foxj1 Tmem132b Igfbp3 Ints6 Cntn4 Snai2 Asf1b Larp4 Cd69 Marchf6 Dctn4 Slc1a4 Ppm1e Lysmd4
Pdpk1 Pakap Eeig2 Hey2 Ahr Tnfrsf8 Lrrc8e Pik3r3 Pcdhac1 Dtx4 Srrm4 Slc48a1 Eif2ak1 Psd3 Peli2 Ark2c Pcdha3 Lcor Abcf3 Sephs1 Srgap3 Phf8 Aff2 Ctc1 Specc1l
Sh3bp2 C11ORF54 Arfgef1 Maml3 Kcnj4 Mospd1 Cotl1 Zmym4 Trim3 Ltn1 Fam162a Yme1l1 Cdk7 Map1b Npm1 Thumpd1 Klf12 Dram2 Zbed4 Aqp7 Cc2d1b Slc39a11 Clec12b Bach2 Adamts6
Ddx54 Brd4 Best1 Cdc27 Iqgap1 Trappc10 Edem1 Acsl1 Alx4 Cnnm1 Rad50 Adtrp Gldn Sgtb C8ORF59 Dll1 E2f5 Terf1 Susd6 Kcnj10 Rnd3 Zdhhc13 Ccnd2 Kcnn3 Erbb4
Adgrf5 Pax3 Thap6 Chrna9 Wdr72 Msantd3 Col11a2 Cbx5 Robo3 Laptm4b Tcea1 Dmrtb1 Abl1 Dcun1d1 Erbb2 Tk2 Gabra5 Crim1 Nab1 Cdhr1 Slc24a2 Dll4 Rasl11b Il5ra S1pr3
Tprn Ankrd34a Gpr55 Asf1a RBM23 Wwc1 Ubtd2 LILRA1 Dcp2 Dennd6a Fryl Tbc1d5 Synpo Trpa1 Pxmp4 Nudcd1 Sfxn4 Kmt2a C10ORF10 Asprv1 Slc25a11 Pdhx Pianp Ttll3 Tmem245
Shpk Prkacb Cxcr1 Dsg3 Anapc11 Apln Gpkow Ablim2 Hspa9 Asb3 Zfp365 Usp46 Gjc1 Gne Elovl6 Oprk1 Ifit3 Mtmr7 Ldlrad3 Nras Macc1 Tbc1d24 Cers6 Prdm2 Efr3a
Srsf1 Eya1 Zbtb18 Pirt Sla Srm Ganc Dgke Dclk1 Kdelr3 DCAF16 Cd84 Nfam1 Ss18l1 Slc39a9 Tusc2 Lenep Pdk4 Pcdha11 Pcdhac2 Agfg1 Mras Stx16 Rbak Twf1
Tnfaip8 Zbtb44 Wnt4 Nap1l1 Lpcat1 Kcnip4 Snx1 Abhd12b Mars2 Cyp26b1 Aph1b Med13 Gk Sspn Cd86 Lgsn Pcdh15 Reps2 Cycs Pdcd11 Dars2 Hs3st4 Eml5 Arhgef9 Podnl1
Pld1 Rnf186 Tnfsf11 Abhd13 Tcaf1 Usp14 Ppp6r3 Rc3h1 Gxylt1 Ypel2 Tmco1 Foxr2 Dusp3 Nkd1 Nkx3-1 Gopc mt-Tp Rnf11 Kdm5a Tsc1 Btaf1 Dnah5 Tas2r105 Mylk3 Sypl2
Cadps2 Nufip2 Nktr Trak1 Fbxo30 Pgbd5 St6gal1 Synpo2l Fcrl1 Cep76 Cox15 Il10ra Rprd1b Cd79b Slc26a4 Chst1 Parp9 Maml2 Fbxo47 Slc8a1 Slc25a4 Akr1c6 Foxa2 Klhl4 Trmt9b
Oxld1 Corin Tmem170b Ciapin1 Tmem25 Top1 Notch2 Pafah1b2 Dkc1 Scamp3 Ccne2 Kif1c Stk32b Zbtb2 Bnc2 Ptcd3 Kcnd3 Map3k14 Phactr2 Gtpbp10 Dlgap2 Ippk Uba1 Zeb2 Mlc1
Nrm Selenok Cilk1 Rnf4 Cdadc1 Col14a1 Clu Zfp740 Glipr1l1 Arhgef37 Nenf Tnfaip3 Rnf144a Ect2 Gpatch1 Sphkap Pcsk1 Mier3 Kirrel2 Tmem174 Irak2 Rbm46 Snx20 Fbn2 C1ORF21
Emp2 Lysmd3 Pgbd1 Erg Cbfa2t3 Phf19 Plagl2 Amotl2 Ssr3 Smcp Plekhg6 Atp10d Kcng3 Slc15a2 Ctla4 Csrnp2 Grxcr1 Hnrnpa2b1 Itga4 Arl6ip5 Gpx5 Pcdha7 Jmy Samd4 Tango2
Plekhh2 Cnot6l Csrnp3 Nubpl Kctd7 Gnat1 Tead1 Jun Liph Smcr8 Otud6b Amfr Zswim4 Efhd1 Ddx21 B3glct PLAC4 Slc27a2 Cdpf1 ZNF862 Abi2 Abhd2 Rab2a Srd5a3 Dctn5
Ikzf2 Prkcb Sema3a Chst15 Fignl2 Cpeb4 Clstn2 Nfya Dido1 Spty2d1 Smc5 Sh3tc2 Mbtd1 Grik2 Gmcl1 Ltbr Nr2c2 Krtap5-3 Msl1 C8ORF34 Efcab14 Rbm11 Lpp Ereg Plekha1
KIAA1147 Dennd2c Ets1 Hbs1l Coa5 Lrrc3 Vwa8 Ptprt Nfia KIAA0754 She Hoxa13 Erc2 Lamp2 Actbl2 Tll1 Spag9 Adcy9 Ramp3 P4ha3 C5ORF56 Map4k5 Epb41l4b Mettl8 Chrne
Il10rb Hoxb13 Fstl1 Tbc1d8b Gga2 Abhd3 Kcnd2 Rgs6 E2f7 Arhgap36 Prnd Slitrk4 Col4a2 Proser2 Lingo4 Pcdha4 Arhgap28 Celf3 Tmem125 Ufm1 Lcp1 Mast4 Pcdha5 Hmcn1 Mmp13
Hormad1 Zmat4 Prkca Wwp2 Smg8 Slc9d1 Mkx Pdlim5 Chic1 ZNF644 Zic3 Hif1an Stk16 Atp6v1a Chst11 Lin9 Sdhd Abhd15 Ensa Tppp Pygo2 Ppm1a Slc29a3 Psmf1 Snx19
Aldh1a1 Tnfaip1 C11ORF87 Slc44a5 Pak5 Gcna Sptb Gsk3b Cenpp Smc3 Mbd4 Slc46a1 Ifi30 Ak2 Rab22a Anpep Ttc33 Ccdc30 Acy1 Ubqln4 Syt7 Fam124a Cd28 Chrna3 Gaa
Mef2c Wbp2nl C21ORF91 Vps13c Dpp10 Sema5a Spata6l Peg10 Adamtsl3 Akt3 Rev3l Tcea3 Nup98 Slc45a3 Padi2 F5 DAZ2 Fbxo40 Strn3 Actn1 Dmp1 Zfp30 Prkaa2 Nfat5 Rab11fip2
Sec14l4 Nr4a3 Lhx4 Tecpr1 Zfp202 Kcng1 Crlf3 Pcdha12 Enpp1 Dgcr8 Arhgef3 Stx7 Auts2 Atp11b Gpr63 Cldn16 Pheta1 Slc5a3 Galk2 Itgb8 Ier3ip1 Ubap1 Sfrp1 Clrn1 Vangl1
Purb Limd2 Fnbp4 Sun3 Mgat4a Dnajc18 Pm20d1 Dkk1 Arhgap25 Nudt16 Arrb1 Usp15 Tlr4 Trim25 Kcns2 Ubl4a Carhsp1 Tbl1x Opn3 Nsd1 Metrnl Klhl18 Idi1 Xpr1 Chodl
Nudc Minar1 Gpr173 Trim66 Acsl3 ZNF197 Prepl Heg1 Thsd7a Wipf3 Kpna1 Ube2t Mnd1 Ggt5 Gpn1 Map2k3 Fmn1 Gria3 Mybpc3 Pex12 Agpat4 CST9L Ube2e3 Amer3 Rftn1
Sv2a Celsr1 Wdr37 Steap4 Col19a1 Npepps Txnl4b Hdac8 Kdm5c Vsir Foxo3 Rbm47 Slc16a14 Ddx52 Ino80d Camta1 Rspo1 Zfp512b Traf3 Cbx1 Lefty1 Foxn2 Hemk1 Cmtr2 Cdh23
Tceanc2 Tigar Phyhd1 Ntrk3 Zbtb14 Notch1 A1cf Arhgef26 Irs1 Esrrg Ntsr1 Npvf Slc6a14 Gimap6 Cdh5 Amotl1 Kirrel1 Cks1b Bcdin3d Pik3c2b Thy1 Epn2 C1ql3 Slc25a53 Tspoap1
Oprd1 Ammecr1 Sox8 Akap8 Mmaa Slc24a1 Ctif Dsp Epha5 Zfp655 Nol4 Sost Vash1 Or52i2 Scn4b Ppfibp1 Vezf1 Pkia Crtc1 Mier1 Mrps35 Ncam1 Kcnj5 Stim1 Tmem63c
Samd5 Arrdc4 Grk3 Dcaf12l1 Map2k6 Tlr8 Mtus1 C1ORF43 Cadm3 Dner Col4a4 Sytl5 Arnt2 Mia3 Opa1 Arhgap20 Frat1 Rbpms2 Asph Cap2 Ano7 Smtnl2 Dapp1 Triqk Nox4
Lrp6 DAZ1 Tmt1b Srgap2 Xpo7 Usp51 Cnr2 Tspyl5 Pcsk6 Saxo2 Gramd2a Ccdc50 Ptov1 Rasal2 Mbnl3 Cacng7 Cdk6 Tmprss4 Arhgef5 Pcsk2 Kcnc2 Cdc6 Ncoa7 Ccdc141 Klhl42
Ednra Col18a1 Wtap Prkce Dlx6 Bag5 Sbf2 Aadat Enpep Shisa9 Tmem132e Cdk15 Fbxo22 Or51e1 Mylk Dpp8 Synpo2 Pcdha1 Macroh2a2 Secisbp2l Kcnt2 Cog6 Caln1 Mapk11 Hnf1a
Nell2 Phf20l1 Nmt2 Pcdha8 Usp30 Isl1 Dock4 Fgd4 Oxsr1 Gon4l Kcnab2 Rnase11 Rhobtb3 Capn5 Kcnh1 Tspan33 Nsmf Rrh Smc1a Atxn1l Ghr Sema4f Mgrn1 Pkp1 Spry4
Vps37a Sike1
